Organism: Mus musculus
Source: Mouse Genome Informatics, Mammalian Phenotype annotations of single-gene genotypes

Genes whose perturbation gives this phenotype (4):
- Ednrb (endothelin receptor type B): Ednrb<tm1.1Nrd>/Ednrb<+> PMID:26240367
- Mb (myoglobin): Mb<tm1Jsc>/Mb<tm1Jsc> PMID:10468637
- Hif1an (hypoxia-inducible factor 1, alpha subunit inhibitor): Hif1an<tm1.2Rsjo>/Hif1an<tm1.2Rsjo> PMID:20399150
- Ss18 (SS18, subunit of BAF chromatin remodeling complex): Ss18<tm1Adg>/Ss18<tm1Adg> PMID:16926188

Further genes annotated to more specific terms (257):
Abca3, Ackr3, Acvr2b, Ada, Adam17, Adamtsl2, Adra2b, Aldh1a2, Aldh1a3, Alx1, Amer1, Ano1, Arl6, Atf2, Atoh1, Atp2a1, Atxn1l, Bclaf1, cab, Cacna1s, Caprin1, Cc2d1a, Cdk5, Cdkn1c, Celsr3,
Cgn, Chat, Chrd, Chrng, Cldn2, Clip3, Col25a1, Col2a1, Col4a1, Comt, Crb3, Cux1, Cyld, Cyp1a2, Daam1, Dach1, Dbx1, Dhcr7, Dlg1, Dlx2, Dock1, Dvl2, Dvl3, Ecel1, Edn1,
Edn2, Egfl7, Egfr, Eh, Eif4e2, Ep300, Epas1, Epha3, Epo, Erbb2, Erbb3, Errfi1, Fbxw8, Fgf18, Fgf8, Fgf9, Fgfrl1, Fkbp8, Flvcr2, Fosl2, Foxg1, Fst, Fstl1, Fzd3, Gad1,
Gba1, Gbx2, Git1, Gja1, Gpr4, Grcc10, Grem1, Grid2, Grin1, Gskip, Gsx2, Hba-a1, Hbb-b1, Hdac2, Hif1a, Hikeshi, Hmox2, Hnrnpa3, Hoxa1, Hoxa5, Hspa5, Ift25, Ift27, Igf1r, Igf2r,
Ilf3, Inppl1, Insm1, Irx1, Itgb1, Jag2, Jam3, Jun, Kat6a, Kcnj2, Kdm6b, Kif5a, Kifbp, Klf7, Lama4, Ldb3, lec, Lgr5, Lhx5, Lif, Lmf1, Lox, Loxl2, Lpcat1, Lpl,
Lrp2, Lrp4, Ltbp1, Luzp1, Mafb, Man1a2, Mapk6, Mapk8ip3, Matr3, Mcrip1, Mex3c, Mks1, Mn1, Msx1, Muc5b, Musk, Myc, Mymx, Myog, Nbea, Ndn, Ndst1, Nedd4l, Nfib, Nkx2-5,
Nos3, Nosip, Npas3, Npr2, Nr3c1, Nrg1, Ola1, Olig3, Parp6, Pax3, Pbx3, Pdpn, Pds5b, Pex10, Pfkm, Phf14, Phox2a, Phox2b, Pitx2, Pkdcc, Plxnd1, Polb, Pou2f2, Pou3f1, Prop1,
Prox1, Prrx1, Psen1, Ptf1a, Pthlh, Rai14, Rap1gds1, Rapsn, Rb1, Rbpms, Rcn3, Rhot1, Ripply3, Robo3, Ror1, Ror2, Rspo2, Rufy3, Runx2, Ryk, Ryr1, Safb, Scn2a, Scnn1a, Sepsecs,
Sftpb, sho, Slc17a6, Slc18a3, Slc27a4, Slc38a2, Slc5a3, Slc5a7, Smarca4, Smpd3, Snx5, Sod2, Sox10, Sox11, Sox18, Sox5, Sp7, Spag17, Srrm4, Stac3, Star, Stim1, Stk40, Syne1, Tal1,
Tcf21, Tfrc, Tgfb2, Tgfb3, Th, Thap11, Tlx3, Tmem38b, Tmtc3, Tnrc6c, Trip11, Trps1, Ttn, Ubl4a, Usp1, Usp22, Vcan, Vegfa, Wdfy3, Wfdc2, Wnt2, Xbp1, Xdh, Xrcc2, Ybx1,
Ywhae, Yy1, Zeb1, Zfhx4, Zfp148, Zfp536, Zswim8

Phenotype: abnormal oxygen level
any anomaly in the concentration of the gaseous element that is essential for animal and plant life
Identifier: MP:0001574
Parent terms: is a abnormal gas homeostasis
Child terms with annotated genes: cyanosis (230); anoxia (5); hyperoxia (4); hypoxia (32); hypoxemia (1)
